Organism: Mus musculus
Source: miEAA, miRTarBase mature

microRNAs (1):
- mmu-miR-15a-5p

microRNA set: Sult4a1
